Organism: Mus musculus
Source: Gene Ontology annotations
Aspect: molecular function
Evidence codes: IEA electronic annotation; ISO sequence orthology; ISS sequence or structural similarity

Genes annotated directly (2):
- Ankzf1 (ankyrin repeat and zinc finger domain containing 1): enables, ISS; ISO
- Prorsd1 (prolyl-tRNA synthetase domain containing 1): enables, IEA

Further genes annotated to more specific terms (171):
Trmu, Thumpd2, Gm25863, Etf1, Ptrhd1, Trmt13, Trmt61a, Trmt5, Nsun6, Rprl2, Dtwd1, Pstk, Trmt10a, Qtgal, Lcmt2, Mars1, Dalrd3, Trub2, Aars2, Rpp38, Rpph1, Pusl1, Osgep, Gm22902, Tyw5,
Yars1, Farsa, Adar, Mettl8, Qtrt1, Pop5, Qars1, Adarb1, Elac1, Rprl3, Rpusd4, Rpp21, Gm23916, Tars2, Gm25694, Qrsl1, Alkbh7, Aars1, Gm26464, Trmo, Gm23984, Nsun2, Thumpd3, Wars2, Ang,
Elac2, Gm24943, Tars3, Trmt11, Farsb, Wars1, Fars2, Cdkal1, Cars1, Trmt44, Mto1, Eprs1, Elp3, Rars2, Vars2, Tyw2, Adad1, Trub1, Trit1, Adarb2, Dars1, Dtd2, Mars2, Vars1, Adat1,
Rpusd1, Thg1l, Pus3, Trnt1, Ang2, Dus1l, Bcdin3d, Fto, Pars2, Trmt10c, Dars2, Mettl6, Cars2, Trmt2b, Rpp40, Nars2, Tyw1, Dus3l, Tarbp1, Yars2, Ang6, Pus7, Ate1, Ptrh1, Ears2,
Iars2, Pus10, Lars2, Nsun3, Gm26351, Ang5, Dtwd2, Gtpbp3, Pop4, Gm26174, Sepsecs, Trmt1, Trmt9b, Tsen34, Gm24885, Mettl2, Alkbh8, Ggt5, Mettl1, Gm24687, Sars2, Aarsd1, Ftsj1, Adat2, Rars1,
Pop7, Rpp30, Gars1, Lars1, Qtman, Alkbh1, Tars1, Hars2, Tsen2, Pus1, Gm22811, Prorp, Gm25661, Lrrc47, Tyw3, Dus4l, Dtd1, Ggt1, Trdmt1, Osgepl1, Trmt10b, Dus2, Ang4, Mrpl58, Rpusd2,
Kars1, Iars1, Gm25043, Adad2, Ang3, Hars1, Trmt2a, Trpt1, Rpp14, Gatb, Nsun4, Qtrt2, Cdk5rap1, Nars1, Rpp25, Pop1, Sars1, Ptrh2, Nat10, Trmt1l, Mtfmt

GO term: catalytic activity, acting on a tRNA
Catalytic activity that acts to modify a tRNA.
Identifier: GO:0140101
Parent terms: is a catalytic activity, acting on RNA
Child terms with annotated genes: peptidyltransferase activity (2); tRNA 2'-phosphotransferase activity (1); aminoacyl-tRNA deacylase activity (13); peptidyl-tRNA hydrolase activity (5); arginyl-tRNA--protein transferase activity (1); methionyl-tRNA formyltransferase activity (1); tRNA-specific ribonuclease activity (38); CCA tRNA nucleotidyltransferase activity (1); aminoacyl-tRNA ligase activity (41); tRNA methyltransferase activity (32); tRNA guanylyltransferase activity (1); tRNA-specific adenosine deaminase activity (7); tRNA-guanosine(34) queuine transglycosylase activity (2); tRNA-uridine aminocarboxypropyltransferase activity (2); tRNA-queuosine(34) beta-mannosyltransferase activity (1); tRNA dihydrouridine synthase activity (4); tRNA-2-methylthio-N(6)-dimethylallyladenosine(37) synthase activity (1); tRNA (N(6)-L-threonylcarbamoyladenosine(37)-C(2))-methylthiotransferase activity (1); L-seryl-tRNA(Sec) kinase activity (1); glutaminyl-tRNA synthase (glutamine-hydrolyzing) activity (2); tRNA cytidine N4-acetyltransferase activity (1); tRNA dimethylallyltransferase activity (1); tRNA-5-taurinomethyluridine 2-sulfurtransferase activity (1); tRNA N(6)-L-threonylcarbamoyladenine synthase activity (2); seryl-selenocysteinyl-tRNA kinase activity (1); O-phosphoseryl-tRNA(Sec) selenium transferase activity (1); tRNA-4-demethylwyosine synthase activity (1); tRNA 4-demethylwyosine alpha-amino-alpha-carboxypropyltransferase activity (1); tRNA(Phe) (7-(3-amino-3-carboxypropyl)wyosine37-C2)-hydroxylase activity (1); tRNA pseudouridine synthase activity (10); tRNA uridine(34) acetyltransferase activity (1); tRNA-queuosine(34) galactosyltransferase activity (1); CCACCA tRNA nucleotidyltransferase activity (1); tRNA 5-taurinomethyluridine synthase activity (2); 2-oxoglutarate-dependent tRNA 5-methylcytidine formyltransferase activity (1); tRNA demethylase activity (3)
